Organism: Homo sapiens
Source: ChEA3 tissue library, retina
Content: genes co-expressed with the factor in samples of this tissue

Co-expressed genes (300):
TRIM67, NSG2, CADM3, NCAM1, VSTM2B, HEYL, SCN2A, SYT6, NNAT, LRRTM2, RGS8, C11orf87, ZDHHC8BP, GRIN3A, CELF5, MAB21L1, TOX3, KDR, CASTOR3P, C3orf70, DSCAM, KIT, LGI4, FABP7, JPH4,
PCYT1B, CPNE4, PKIA, SLC25A27, CELF2, CXXC4, LSM11, VSX2, RBM5, PCDH19, ZNF248, DENND11, TFAP2A, RHBDL3, ST6GAL2, IL1RAPL2, SEMA6A, PLPPR1, MOB3B, NES, LRRN3, MTERF4, CACNA2D2, GATB, NLGN3,
SOX2, KLHDC8A, ASCL1, STON1, FAM168A, AIF1L, FBXW7, TMTC2, GRIA1, PTPRD, MTERF2, CGN, CYP4F25P, RIMBP2, ZSWIM5, TRIB2, GDPD2, ZNF662, DDX17, MRPL9P1, POGZ, MAGI1, SRGAP3, NXF2B, SORCS2,
GTF2IP1, SCN3B, GRIA4, PAK3, CLK1, RASA4, ZNF641, MYB, C2CD5, PTPRZ1, GABBR2, PTPRO, DCAF8, TFAP2C, CUX2, MAP6, NR2E1, ARK2C, RNF112, EPM2AIP1, SHISA7, TCP11X2, GPM6A, STK32A, SALL3,
GLRA2, SORCS1, ZNF300, NLGN4X, BHLHE22, AP002530.2, PIP4K2B, NRCAM, KMT5B, KIZ, RIMS3, PSD2, CELF4, GABBR1, ADAM22, DLG2, RP11-513O17.1, PHC1, SEPTIN6, LUC7L3, SOX4, B3GALT2, RBM4B, DCLK2, BARHL2,
FYN, KCNAB3, ADARB1, TMEM35A, NWD2, SRRM4, ASTN1, TIA1, ZNF135, ARGLU1, FAM184B, PNISR, TTC14, GLI3, CREBZF, FAM110B, BACH2, PAX6, ARHGEF7, MSI1, GAPDHP37, SEPTIN3, RNF144A, GRM3, ZNF521,
ZNF528, ARHGEF26, PAK5, PLP1, PROX1, GRIA2, MAGEE2, GTF2IRD2B, RALGPS1, CCDC88A, MDGA1, SRSF5, CSRNP2, FEZF2, KIDINS220, PTPN5, TENM1, ZFP62, RBFOX1, SUPT7L, RP11-798K23.5, BNIP3P9, VASH2, SCRT2, FXYD6,
MPPED2, ILDR2, TEX14BP, CLK4, PLXNA2, AGAP4, GNG2, GPR85, CTD-2195M15.1, CDH20, TRIM52, METTL3, KCNIP1, ABAT, LGR4, THSD7A, CLASP2, PCGF3, CCNG2, ARHGAP21, MEGF10, RSPO2, NCAN, KIAA0408, SSBP3,
INPP5F, NEUROD4, RNF146, DMTF1, ZBED5, BMAL1, DAPK1, GRIK2, ACKR1, MYT1, ADGRA1, OGA, KLF12, SLC35E2B, SF3B1, NOVA1, SPIN3, NEXMIF, ZMAT1, GRIP1, AGO4, ZCCHC12, SLC35F1, SYT11, UNC13A,
SEMA5B, ANKS1A, ATL1, PLCH1, DNAAF9, MEX3A, RP1-20N2.7, ASXL3, YTHDC1, PREX1, PTCH1, KIF5C, TBX2, MYT1L, EPHB2, MVB12B, CACNG5, GPR153, NREP, CAMK2N1, COMMD3, BCL9, IGLON5, EPC2, MUM1,
RIMKLB, PJA1, CRIP3, DTX4, MSL2, NUDT3, GTF2IP4, OLIG2, HNRNPDL, LUC7L, ZNF596, AC009963.3, MATCAP1, MGARP, ZNF84, SATB1, LY6H, SNRPGP10, KCNQ3, RBM6, USP47, WASH5P, PMEPA1, SULT1C4, RP11-480N24.4,
RP5-981L23.2, ZDHHC17, NEUROG2, HNRNPA2B1, PARP6, CD200, ZNF117, ATAT1, FAR2P2, TMTC4, CHTOP, HECTD2, MYO15B, MAPT, DRP2, SENP7, ZNF354C, TRIM9, RTN1, ZNF704, KCNK4, SMIM18, LGALS8, TOP2B, CNTNAP4

Transcription factor: TFAP2B (transcription factor AP-2 beta)
